detection of oxygen (GO:0003032)
Homo sapiens, miEAA, GO Annotations indirect mature

microRNAs (29):
hsa-miR-6748-3p, hsa-miR-1250-3p, hsa-miR-3185, hsa-miR-5089-5p, hsa-miR-32-3p, hsa-miR-6768-5p, hsa-miR-4778-3p, hsa-miR-7152-5p, hsa-miR-4659a-3p, hsa-miR-4303, hsa-miR-1199-5p, hsa-miR-1225-3p, hsa-miR-26b-5p, hsa-miR-7151-3p, hsa-miR-3182, hsa-miR-6807-5p, hsa-miR-6504-3p, hsa-miR-555, hsa-miR-4438, hsa-miR-6740-3p, hsa-miR-148b-3p, hsa-miR-4659b-3p, hsa-miR-373-3p, hsa-miR-3074-5p, hsa-miR-4421,
hsa-miR-6751-3p, hsa-miR-1233-3p, hsa-miR-3201, hsa-miR-5699-3p
